# BL1545 (TTK)

Organism: Homo sapiens
Source: Harmonizome dataset NURSA Protein Complexes
Set type: protein complex
Association: protein-protein complex associations by identification of protein in complex recovered using IP-MS
Measurement: protein complex by immuno-precipitation followed by mass spectrometry

Genes (306):
ACTG1, ACTL6A, ADNP, AHNAK, AHNAK2, AIMP1, AIMP2, ANKRD11, ANLN, ANXA2, ARHGEF2, ASAP1, ASH1L, ATAD5, BCAS2, C4B, CCAR1, CCAR2, CCDC43, CCT2, CCT3, CCT4, CCT6A, CDC42BPA, CDC5L,
CDK9, CEP170, CEP55, CHAF1A, CHD4, CHD8, CHERP, CHTOP, CKAP5, CKB, CLASP1, CLASP2, CLTC, CLTCL1, CNOT1, CNOT2, CNOT3, CNOT9, COLGALT1, COPZ1, CPSF1, CUTC, CWC22, DCP1A, DDB1,
DDIT4, DDX17, DDX21, DDX3X, DDX42, DDX46, DDX5, DDX52, DHX15, DHX9, DIAPH1, DIAPH3, DIDO1, DNM2, DRG1, DSP, DYNC1H1, EDC3, EEF1A1, EEF1D, EEF1G, EFTUD2, EIF2S1, EIF3A, EIF3I,
EIF4G1, ELAVL1, EP400, EPRS1, EXOSC10, EXOSC6, FAM89A, FASN, FIP1L1, FLNA, FLYWCH2, FNBP4, GATAD2A, GON4L, GRB10, GTF2I, GTF3C2, GTSE1, H1-1, H1-2, HCFC1, HNRNPA1, HNRNPA2B1, HNRNPA3, HNRNPAB,
HNRNPC, HNRNPF, HNRNPH2, HNRNPK, HNRNPM, HNRNPR, HNRNPU, HSP90AA1, HSP90AB1, HSP90B1, HSPA1B, HSPA1L, HSPA5, HSPA6, HSPA8, HSPA9, HSPB1, HSPD1, IARS1, ILF3, INF2, INTS1, KARS1, KIF11, KIF14,
KIF23, KIF2A, KIF5C, KIFC1, KPNA1, KPNB1, LARS1, LMNA, MAGED2, MAP2K7, MAP4, MARS1, MATR3, MID1, MKI67, MOB1A, MTA2, MTREX, MYBBP1A, MYH9, NELFA, NOLC1, NOM1, NPM1, NUCLEOLIN,
NUDT21, NUMA1, NUP153, NUP155, NUP214, P4HA1, P4HB, PAK6-AS1, PATL1, PCBP1, PCBP2, PCBP3, PDE8B, PDS5A, PDXDC1, PIAS2, PKP3, PLEC, PLOD1, PLOD2, PLOD3, PNO1, POLR1A, POLR1G, PPIB,
PPP1CB, PPP1CC, PPP1R10, PPP2CA, PRDX6, PRKDC, PRPF3, PRPF40A, PRPF6, PRPF8, PRRC2C, PSIP1, PTBP1, PUM1, PYCR2, QARS, QKI, RACGAP1, RANBP2, RANGAP1, RBM10, RBM14, RBM15, RBM25, RBM39,
RBM4, RBMXL1, RFC1, RFC2, RFC3, RFC4, RFC5, RFX5, RGPD3, RIF1, RIN1, RPL11, RPL13, RPL13A, RPL19, RPL21, RPL23A, RPL5, RPL7, RPL7A, RPL8, RPLP0, RPLP2, RPRD2, RPS14,
RPS3, RPS3A, RPS4Y1, RPS6, RPS8, RRBP1, RRN3, RUVBL1, RUVBL2, S100A10, S100P, SART1, SEC16A, SEPTIN2, SEPTIN7, SEPTIN9, SF3A1, SF3B1, SF3B2, SF3B3, SFPQ, SLTM, SMARCA1, SMARCA4, SMARCC2,
SMC1A, SMC3, SNRNP200, SNRNP40, SNRPB2, SP1, SPAG5, SPTAN1, SQSTM1, SRRM2, SYDE1, TAF10, TAF4B, TAF6, TAF9, TANC1, TBC1D20, TCOF1, TERF2IP, TICRR, TJP1, TJP2, TMPO, TOP1, TOP2A,
TOP2B, TP53BP1, TPR, TRIM28, TRIP13, TTK, TUBA1B, TUBA1C, TUBA3E, TUBB, TUBB3, TUBB4B, U2AF1, UBA52, UBAP2L, USP1, VARS1, VIM, WDR5, WEE1, WIZ, WNK1, XPO1, XRCC6, YBX1,
YWHAE, ZC3HAV1, ZFC3H1, ZFR, ZMYND8, ZNF687
